Organism: Mus musculus
Source: Mouse Genome Informatics, Mammalian Phenotype annotations of single-gene genotypes

Genes whose perturbation gives this phenotype (3):
- Bdnf (brain derived neurotrophic factor): Bdnf<tm1Gdy>/Bdnf<tm1Gdy> PMID:8674435; Bdnf<tm1Tbn>/Bdnf<tm1Tbn> PMID:12925599
- Ntrk2 (neurotrophic tyrosine kinase, receptor, type 2): Ntrk2<tm1Bbd>/Ntrk2<tm1Bbd> PMID:7588071; Ntrk2<tm1Bbd>/Ntrk2<tm1Kln> PMID:12925599
- Wbp2 (WW domain binding protein 2): Wbp2<tm2a(EUCOMM)Wtsi>/Wbp2<tm2a(EUCOMM)Wtsi> PMID:26881968

Phenotype: abnormal cochlear OHC afferent innervation pattern
any changes in the morphology, placement or number of afferent terminals and/or their synapses in the cochlear OHC region
Identifier: MP:0004747
Parent terms: is a abnormal cochlear outer hair cell morphology; is a abnormal cochlear sensory neuron innervation pattern
